Transcription factor: KAT7 (lysine acetyltransferase 7)
Species: Homo sapiens
Database: ChEA3 tissue library, adipose
Content: genes co-expressed with the factor in samples of this tissue

Co-expressed genes (300):
HINFP, ZNF70, ZNF527, GDPGP1, ZBTB20, SPATA17, MOGAT3, MARVELD3, CDH7, LRRC69, AC000367.1, ZNF100, PXMP4, SLC15A1, PLEKHA3, ZNF652, SHOX, TNFRSF13C, LLNLF-187D8.1, RIC3, HEPACAM, RIPPLY3, INTS6, ZNF268, DNMT3A,
PARD6B, PDZD7, MYO9A, WDR31, TRIM72, TOX4, ZNF66, RPS2P45, ERCC4, RAD51C, SLITRK5, CEP41, KCNMB1, ANKS1B, RP11-229P13.2, MS4A10, SKIDA1, RP5-994D16.11, ZNF570, KIAA1210, LRRC4C, PAK3, ZNF578, RP11-93O17.2, CELF4,
RP4-569D19.5, ZSWIM1, RP11-473P24.2, PCDHB1, ASB15, PCDHB9, RP11-38O23.4, PCNX2, CNKSR2, ZNF284, BTBD7P1, PGBD4, RP11-334E6.2, FAM234B, RP11-350G24.2, RP11-480O10.2, GINS4, CYP1A2, SYT12, HMGN1P14, CPEB1, RAD52, RP11-628J14.1, NUDT6, NPFFR1,
GJD2, PRRG3, STRIP2, AFMID, ZNF333, UBTFL9, RPS3AP46, MYO15A, ADH6, SYT14, GRM3, CTSLP2, GPR35, PIAS2, CTD-2369P2.10, SPATA4, AC073055.2, RND2, ALG14, EFCAB11, SCYL3, SRCIN1, CNR2, OSBPL6, PRRT2,
AMER3, GPR157, CCNI2, PPIAL4G, PCSK6, RAD54L2, STK31, RP11-43P5.1, SFI1, VRK3, AC091493.1, CD47, ZNF836, RUNX3, HNF1B, RBM41, PLCE1, RSRC1, MMS22L, ZNF546, MPZL3, SDC3, ONECUT2, GPR85, SUZ12P1,
NPAS3, C16orf54, NCALD, FAM110B, RP11-617J18.1, CTD-2062F14.2, TIAL1, FAM110D, BCDIN3D, TRIM41, CPNE5, GPATCH2, ATP1B2, CCR4, FGF18, OCLN, CELF5, NHLRC2, KCNJ3, DCLRE1C, PPARA, ARID3A, TIMM50, SLC41A2, CDC42SE1,
RPGRIP1, ZNF506, APOBEC3D, SAG, LRRC37A, PITX1, TBR1, KXD1, ZNF280B, ANK3, HAUS5, CFAP157, PIGX, ZNF414, GRIN2A, GABBR2, GBP1P1, HACE1, ELAVL3, SLX4IP, TRIM38, BTBD9, IL5RA, CDKL1, PPIL6,
SLC30A7, MMACHC, SAMD12, SHISA2, METTL2A, B3GAT2, CYCSP35, U2AF1L4, SLC3A1, ZBTB8B, PPM1N, FAM76A, LANCL3, SYCP3, MYOG, CACNA1A, RP11-503N18.5, COA6, CNNM2, PDGFA, SLC60A2P1, EYA1, HDAC9, DNASE1, SRSF6,
MIXL1, SENP2, USP49, ZNF286B, EMX2, MIR1915HG, PAX1, ZNG1E, EPPK1, KCNMB4, KSR2, WNT3, RNASEH2B, FGF8, PIGR, NT5DC3, ACVR2A, SLC26A4, ZNF688, MIA2, RP11-217O12.1, GCNT4, EGLN3, MEMO1, SHROOM1,
PAX5, RBM23, FOXP2, LIPH, MIMS1, KBTBD7, NMD3, EFR3B, MYO3B, TRIM59, SLC17A8, PRKN, NTNG1, SLC25A48, ADRB1, WDR36, TTLL5, CD3G, PTGIR, PHIP, TBC1D7, MIR9-1HG, DPP6, ADNP, RAB12,
KCNJ15, ZDHHC2, MARVELD2, MAFF, SLC25A45, CACNG2, BMPR1B, PRLHR, ACSF3, CD226, VDAC1P8, SCUBE1, TMPRSS3, KAT8, DPF3, EEF1A1P14, CEP43, ZNF26, CHST5, COMMD4, SLC14A1, SNX27, SRGAP1, RP11-354K4.1, KICS2,
ASAP1, NAALADL2, OTUD7B, ICA1L, MRPS23, CAMK2B, CSMD1, IFT88, ACSL6, DCUN1D3, PCDHA5, TNRC6B, PATJ, ABHD18, TNFSF13B, SERAC1, KIN, PCDH17, DLX6, PDE11A, AL513523.1, AL513523.2, LDB3, PDZD8, FANCD2
